# GOBP_REGULATION_OF_ACTIN_FILAMENT_LENGTH

Organism: Homo sapiens
Source: MSigDB 2026.2.Hs, GO biological process

regulation of actin filament length

Members (128):
- FCHSD2 (FCH and double SH3 domains 2)
- HCLS1 (hematopoietic cell-specific Lyn substrate 1)
- CAPZA3 (capping actin protein of muscle Z-line subunit alpha 3)
- PFN1 (profilin 1)
- TMOD2 (tropomodulin 2)
- TMOD1 (tropomodulin 1)
- PFN3 (profilin 3)
- SNX9 (sorting nexin 9)
- FLII (FLII actin remodeling protein)
- CYFIP2 (cytoplasmic FMR1 interacting protein 2)
- SWAP70 (switching B cell complex subunit SWAP70)
- CDC42EP3 (CDC42 effector protein 3)
- LMOD3 (leiomodin 3)
- HAX1 (HCLS1 associated protein X-1)
- LIMA1 (LIM domain and actin binding 1)
- PIK3CA (phosphatidylinositol-4,5-bisphosphate 3-kinase catalytic subunit alpha)
- CAPZA1 (capping actin protein of muscle Z-line subunit alpha 1)
- ARFGEF1 (ARF guanine nucleotide exchange factor 1)
- FCHSD1 (FCH and double SH3 domains 1)
- SLIT2 (slit guidance ligand 2)
- CAPZA2 (capping actin protein of muscle Z-line subunit alpha 2)
- SSH3 (slingshot protein phosphatase 3)
- BAG4 (BAG cochaperone 4)
- PLEK (pleckstrin)
- CDC42EP5 (CDC42 effector protein 5)
- C15orf62 (chromosome 15 open reading frame 62)
- VILL (villin like)
- ADD1 (adducin 1)
- TWF1 (twinfilin actin binding protein 1)
- MIR214 (microRNA 214)
- LMOD2 (leiomodin 2)
- ARHGAP40 (Rho GTPase activating protein 40)
- PTK2B (protein tyrosine kinase 2 beta)
- CDC42EP1 (CDC42 effector protein 1)
- CCL21 (C-C motif chemokine ligand 21)
- SSH2 (slingshot protein phosphatase 2)
- HIP1R (huntingtin interacting protein 1 related)
- WDR1 (WD repeat domain 1)
- CARMIL1 (capping protein regulator and myosin 1 linker 1)
- RDX (radixin)
- TENM1 (teneurin transmembrane protein 1)
- KANK1 (KN motif and ankyrin repeat domains 1)
- FER (FER tyrosine kinase)
- PLEKHH2 (pleckstrin homology, MyTH4 and FERM domain containing H2)
- CFL2 (cofilin 2)
- CXCL12 (C-X-C motif chemokine ligand 12)
- MTPN (myotrophin)
- CCL24 (C-C motif chemokine ligand 24)
- TWF2 (twinfilin actin binding protein 2)
- SSH1 (slingshot protein phosphatase 1)
- CAPG (capping actin protein, gelsolin like)
- CAPZB (capping actin protein of muscle Z-line subunit beta)
- VASP (vasodilator stimulated phosphoprotein)
- CCL26 (C-C motif chemokine ligand 26)
- ARHGAP35 (Rho GTPase activating protein 35)
- MYO3B (myosin IIIB)
- BAIAP2L2 (BAR/IMD domain containing adaptor protein 2 like 2)
- VIL1 (villin 1)
- PYCARD (PYD and CARD domain containing)
- CTTN (cortactin)
- RASA1 (RAS p21 protein activator 1)
- TMOD3 (tropomodulin 3)
- LMOD1 (leiomodin 1)
- PRKCE (protein kinase C epsilon)
- ESAM (endothelial cell adhesion molecule)
- TMSB4Y (thymosin beta 4 Y-linked)
- COTL1 (coactosin like F-actin binding protein 1)
- TMSB4X (thymosin beta 4 X-linked)
- SCIN (scinderin)
- CYRIB (CYFIP related Rac1 interactor B)
- PLEKHG2 (pleckstrin homology and RhoGEF domain containing G2)
- GSN (gelsolin)
- ARHGAP28 (Rho GTPase activating protein 28)
- PAK3 (p21 (RAC1) activated kinase 3)
- DAAM2 (dishevelled associated activator of morphogenesis 2)
- CYRIA (CYFIP related Rac1 interactor A)
- BAIAP2L1 (BAR/IMD domain containing adaptor protein 2 like 1)
- HCK (HCK proto-oncogene, Src family tyrosine kinase)
- ACTN2 (actinin alpha 2)
- TRIOBP (TRIO and F-actin binding protein)
- PRKCD (protein kinase C delta)
- ARHGAP18 (Rho GTPase activating protein 18)
- CFL1 (cofilin 1)
- EPS8 (EGFR pathway substrate 8, signaling adaptor)
- LATS1 (large tumor suppressor kinase 1)
- GBA2 (glucosylceramidase beta 2)
- ADD3 (adducin 3)
- TMOD4 (tropomodulin 4)
- ASB2 (ankyrin repeat and SOCS box containing 2)
- ALOX15 (arachidonate 15-lipoxygenase)
- CRACD (capping protein inhibiting regulator of actin dynamics)
- PREX1 (phosphatidylinositol-3,4,5-trisphosphate dependent Rac exchange factor 1)
- CYFIP1 (cytoplasmic FMR1 interacting protein 1)
- BAIAP2 (BAR/IMD domain containing adaptor protein 2)
- WASHC2C (WASH complex subunit 2C)
- ARPC5 (actin related protein 2/3 complex subunit 5)
- BRK1 (BRICK1 subunit of SCAR/WAVE actin nucleating complex)
- AVIL (advillin)
- F2RL1 (F2R like trypsin receptor 1)
- NCK1 (NCK adaptor protein 1)
- ARF6 (ARF GTPase 6)
- NCK2 (NCK adaptor protein 2)
- EVL (Enah/Vasp-like)
- SH3BP1 (SH3 domain binding protein 1)
- ARPC5L (actin related protein 2/3 complex subunit 5 like)
- KANK2 (KN motif and ankyrin repeat domains 2)
- ABITRAM (actin binding transcription modulator)
- SVIL (supervillin)
- ADD2 (adducin 2)
- NCKAP1 (NCK associated protein 1)
- CSF3 (colony stimulating factor 3)
- CARMIL2 (capping protein regulator and myosin 1 linker 2)
- MYO3A (myosin IIIA)
- NAA80 (N-alpha-acetyltransferase 80, NatH catalytic subunit)
- CCL11 (C-C motif chemokine ligand 11)
- PFN2 (profilin 2)
- NEB (nebulin)
- MYADM (myeloid associated differentiation marker)
- KANK4 (KN motif and ankyrin repeat domains 4)
- WAS (WASP actin nucleation promoting factor)
- CCR7 (C-C motif chemokine receptor 7)
- CDC42EP2 (CDC42 effector protein 2)
- CDC42EP4 (CDC42 effector protein 4)
- BIN1 (bridging integrator 1)
- KANK3 (KN motif and ankyrin repeat domains 3)
- PDXP (pyridoxal phosphatase)
- NCKAP1L (NCK associated protein 1 like)
- SEMA5A (semaphorin 5A)

Exact source: GO:0030832
